Disease: Kartagener Syndrome
Species: Homo sapiens
Database: Comparative Toxicogenomics Database
Identifier: MESH:D007619

Marker or mechanism genes (6):
- CCDC40 (coiled-coil domain 40 molecular ruler complex subunit): PMID 21131974
- DNAAF19 (dynein axonemal assembly factor 19): PMID 22581229
- DNAAF3 (dynein axonemal assembly factor 3): PMID 22387996
- DNAAF4 (dynein axonemal assembly factor 4): PMID 23872636
- DNAI1 (dynein axonemal intermediate chain 1): PMID 19675306
- DRC1 (dynein regulatory complex subunit 1): PMID 23354437
